# episodic ataxia type 1

Organism: Homo sapiens
Source: Alliance of Genome Resources disease annotations
Evidence codes: IAGP association of genotype and phenotype; IEA electronic annotation

An episodic ataxia that is characterized by periodic ataxia and frequent myokymic discharges, and has material basis in autosomal dominant inheritance of mutation in the potassium channel gene KCNA1.

Associated genes (8):
- KCNA1 (potassium voltage-gated channel subfamily A member 1): implicated, IAGP | implicated via orthology, IEA based on Kcna1 (Mmu), Kcna1 (Rno), Sh (Dme)
- KCNA10 (potassium voltage-gated channel subfamily A member 10): implicated via orthology, IEA based on Sh (Dme)
- KCNA2 (potassium voltage-gated channel subfamily A member 2): implicated via orthology, IEA based on Sh (Dme)
- KCNA3 (potassium voltage-gated channel subfamily A member 3): implicated via orthology, IEA based on Sh (Dme)
- KCNA4 (potassium voltage-gated channel subfamily A member 4): implicated via orthology, IEA based on Sh (Dme)
- KCNA5 (potassium voltage-gated channel subfamily A member 5): implicated via orthology, IEA based on Sh (Dme)
- KCNA6 (potassium voltage-gated channel subfamily A member 6): implicated via orthology, IEA based on Sh (Dme)
- KCNA7 (potassium voltage-gated channel subfamily A member 7): implicated via orthology, IEA based on Sh (Dme)

Identifier: DOID:0050989
Synonyms: AEM; AEMK; EA1; EAM; episodic ataxia with myokymia; hereditary paroxysmal ataxia with neuromyotonia
Parent terms: is a Myokymia; is a episodic ataxia
